regulation of transcription elongation by RNA polymerase II
Xenopus laevis, Gene Ontology annotations

Any process that modulates the frequency, rate or extent of transcription elongation, the extension of an RNA molecule after transcription initiation and promoter clearance by the addition of ribonucleotides, catalyzed by RNA polymerase II.

Identifier: GO:0034243
Synonyms: regulation of RNA elongation from RNA polymerase II promoter; regulation of transcription elongation from RNA polymerase II promoter
Parent terms: is a regulation of DNA-templated transcription elongation
Regulates: regulates transcription elongation by RNA polymerase II
Child terms with annotated genes: positive regulation of transcription elongation by RNA polymerase II (10); negative regulation of transcription elongation by RNA polymerase II (4)
Aspect: biological process
Evidence codes: IEA electronic annotation

Genes annotated directly (3):
- zmynd11.S (zinc finger MYND-type containing 11 S homeolog): acts upstream of or within, IEA
- supt4h1.L (SPT4 homolog, DSIF elongation factor subunit L homeolog): acts upstream of or within, IEA
- zmynd11.L (zinc finger MYND-type containing 11 L homeolog): acts upstream of or within, IEA

Further genes annotated to more specific terms (13):
brd4.L, brd4.S, cdk9.L, cdk9.S, gtf2f1.L, ppp1r10.S, rnf168.L, rnf8.L, rnf8.S, tox4.L, tox4.S, wdr82.L, wdr82.S
